# ZNF385B (zinc finger protein 385B)

Organism: Homo sapiens
Source: ChEA3 tissue library, prostate
Content: genes co-expressed with the factor in samples of this tissue

Co-expressed genes (300):
TRGJP2, DLG2, GDPD1, RBMY2HP, DAPL1, AC009947.2, SLC5A12, NOX1, ATP2C1, XKRYP4, XKRYP5, AC007322.7, RBMY2AP, CDK19, TPPP3, NR0B1, ENOX1, AC007274.5, USP9YP19, TRIQK, PLPP5, HACD2, ISX, OFD1P10Y, TSPY12P,
POLR2M, OFD1P9Y, LOC401913, FOXB2, RP6-24A23.6, AC009947.5, ARHGAP6, LGALSL, CRYBA4, DDHD2, SEC22C, MAPK8IP2, TRBV26OR9-2, RP11-427G18.1, FPR3, XKRYP6, RP11-80F22.8, USP9YP13, RP1-127L4.10, AC007274.2, CTD-2521M24.13, UGT2B25P, SPIN4, ADGRF5, MAGEB17,
MTCO1P9, C2CD5, IRS4, EPB41L4B, TMTC4, RP11-115N12.1, GUCY1A1, UBE2E1, RP11-96J19.4, KISS1R, RP11-790I12.6, AC016694.2, FGF7P2, PIK3C3, TRNT1, CBR4, F5, RPL7P16, NUP58, RP1-207H1.2, PDE3A, OFD1P12Y, AC006033.22, P2RY1, PPP1R12BP1,
PDE8B, MBTD1, ELOCP17, TMEM45B, ETNK1, BBS4, MAP9, IGLVIVOR22-1, AC000041.10, TRBV21OR9-2, ZNF30, GLO1, ETV4, OR7E89P, RBMY2YP, SYTL5, HPSE2, RBMY2JP, LAMP5, AC004383.3, MMP20, SINHCAF, ZNF664, ERLIN2, PCMTD2,
CXADR, IGFBP2, CHST2, TOMM20, H2AC25, TRIM14, RP11-388K12.3, UGT2B28, TRPC6P1, NRN1, KRT8P41, SUMO2P19, RP1-261G23.4, SPIN3, RP11-665E10.5, H2AP, XKRX, USP9YP17, TMX4, IL9R, ASH2L, IL5RA, NSD3, UGT2B11, UBXN7,
ECPAS, CADPS2, CYP39A1, CCSAP, TBC1D3, CDY14P, CDY23P, ELOCP11, ELOCP16, AKAP9, CNNM1, GNB4, FAM174B, EML1, UGT2B24P, CDY12P, CDY13P, TTC21B, ZDHHC21, SLC5A1, RYK, PRYP3, SMAD9, NKX2-2, HRH3,
SNX4, ZBTB26, SLCO1C1, INSIG2, SNRPGP17, FGF12, RP11-704M14.2, RFTN1P1, ARFGEF3, GABPA, PPP1R12BP2, RP11-49C9.2, DNM1L, AC093850.1, CAPN7, SLC4A10, OTULINL, ZBTB24, CAPRIN2, MCCC2, PHOSPHO2, DLX1, AMD1, FBP1, RP11-1315F8.2,
WDR13, COQ7, IFI27, RCBTB1, RP11-665E10.1, GXYLT1, SLC36A1, SGCD, MCTP2, ZDHHC23, CPAP, REREP2Y, ONECUT2, KLK14, H2AC9P, ACSL3, NAP1L5, ACADM, LYPD6, ARL5A, CYP4F23P, TMTC2, OSBPL8, KLHL23, COX11,
SRSF6, HOOK1, TRIM36, SNAPC3, TBCEL, TAF9B, TMSB4Y, PRAC1, ZDHHC20, SH2D1A, SH3RF1, CDY15P, AC007387.2, UBXN2B, FAM110B, SLC25A36, MAPK15, GDF7, TBC1D15, OFD1P11Y, USP9YP11, RP3-422G23.4, RFPL4AP6, RAB17, EGF,
ERI2, KIF5C, FAM20B, TMEM123, MAP7, MTND2P33, TRGV9, EPB41L5, FBXO25, UCHL5, TXNDC16, SLC45A2, CNKSR2, PLPBP, USP13, FGF7P1, TRBVB, DIRAS2, RBMY1F, NFYB, CCP110, HSFY7P, HSFY8P, C22orf42, GNRH2,
TNFSF10, ALG10B, BCRP3, ZSCAN1, MOB4, ARFGAP3, CDK14, RPS6KA6, FAXDC2, NFIB, SMAD5, PRY2, RP11-6L6.2, NAP1L1, TMEM170B, GMCL1, FBXL3, MRPS14, TRGV7, ADAMTS3, DDI2, KIAA1143, EML6, GGT1, ZBTB41,
CH507-9B2.3, NT5DC1, FAM81A, LONRF2P1, LINGO3, CPSF6, ZNF534, RP11-618I10.3, SLC17A4, TNFRSF11A, ZBTB10, CRYM, ELOCP15, ELOCP8, GABRB3, AC097374.2, SACM1L, PDE9A, UBA5, HSD17B11, TTTY25P, FAM117B, ZNF678, TOP2B, NUDT16
